Compound: Dimethyl fumarate
Species: Homo sapiens
Database: DSigDB
Evidence: ChEMBL activity

Targets (2):
- KEAP1 (kelch like ECH associated protein 1)
- NFE2L2 (NFE2 like bZIP transcription factor 2)
